microRNA set: RP11-67A1.2
Species: Homo sapiens
Database: miEAA, NPInter precursor

microRNAs (7):
hsa-mir-320a, hsa-mir-448, hsa-mir-29c, hsa-mir-107, hsa-mir-24-1, hsa-mir-98, hsa-mir-411
